NR2C2
Homo sapiens, Harmonizome dataset ENCODE Transcription Factor Targets

nuclear receptor subfamily 2, group C, member 2. This gene encodes a protein that belongs to the nuclear hormone receptor family. Members of this family act as ligand-activated transcription factors and function in many biological processes such as development, cellular differentiation and homeostasis. The activated receptor/ligand complex is translocated to the nucleus where it binds to hormone response elements of target genes. The protein encoded by this gene plays a role in protecting cells from oxidative stress and damage induced by ionizing radiation. The lack of a similar gene in mouse results in growth retardation, severe spinal curvature, subfertility, premature aging, and prostatic intraepithelial neoplasia (PIN) development. Alternative splicing results in multiple transcript variants encoding different isoforms. [provided by RefSeq, Apr 2014] (NCBI Entrez Gene Database, 7182)

Link: http://www.ncbi.nlm.nih.gov/gene/7182
Set type: transcription factor
Association: target gene-transcription factor associations by binding of transcription factor near transcription start site of gene
Measurement: transcription factor DNA-binding by ChIP-seq

Genes (1564):
AAK1, AAR2, ABCB10, ABCC11, ABCG5, ABCG8, ABHD17B, ABHD18, ABRACL, ACAD10, ACAD8, ACADM, ACBD3, ACO2, ACOT8, ACP2, ACP4, ACSF3, ACSS2, ACTMAP, ACTR2, ACTR8, ACY3, ADAT3, ADCY6,
ADGRF3, ADSL, AFG1L, AFG2A, AGPS, AGT, AHCYL1, AHSA1, AIDA, AIMP2, AK2, AK4, AKAP10, AKAP17A, ALG11, ALG14, ALG2, ALG8, ALKBH1, ALLC, ALYREF, ANAPC11, ANAPC15, ANKHD1, ANKHD1-EIF4EBP3,
ANKIB1, ANKRD28, ANKRD30BL, ANKS3, ANPEP, ANTXR1, AP1AR, AP1B1, AP3S2, AP4B1, AP5S1, AP5Z1, APBB2, ARCN1, AREL1, ARFGEF1, ARFIP2, ARFRP1, ARHGAP45, ARHGDIA, ARHGEF18, ARID4B, ARIH2, ARIH2OS, ARL6IP1,
ARL6IP6, ARMH3, ARPP19, ARRDC1-AS1, ARSK, ASAH1, ASB1, ASB16-AS1, ASB3, ASB7, ASB8, ASCC2, ASGR2, ASXL1, ATAD1, ATG16L1, ATG4B, ATP11A, ATP12A, ATP13A1, ATP5MC3, ATP5ME, ATP5MF, ATP5MF-PTCD1, ATP5PF,
ATP6V1A, ATP6V1D, ATP7B, ATPSCKMT, AUP1, AURKA, AURKAIP1, B3GALNT2, B4GALT1, B4GALT4, BABAM2, BANF1, BATF2, BAZ1B, BBOF1, BCAS3, BCCIP, BCL10, BCL2L13, BCL7B, BHLHA15, BIRC6, BLOC1S5, BLOC1S5-TXNDC5, BLZF1,
BNIP2, BOD1L1, BOLA1, BOLA3, BOLA3-DT, BORA, BPNT2, BRAP, BRD3OS, BRD8, BRD9, BROX, BSDC1, BUB3, BUD31, C11orf58, C12orf57, C15orf61, C16orf86, C16orf95, C19orf44, C19orf47, C1orf174, C22orf23, C22orf46P,
C2CD2, C2CD5, C3orf38, C5orf22, C5orf24, C6orf89, C8G, C8orf44, C8orf44-SGK3, C9orf85, CA6, CAB39L, CALCOCO1, CALML5, CALR3, CAND1, CAPZB, CARF, CASC2, CASP8, CASP9, CCAR2, CCDC12, CCDC137, CCDC142,
CCDC146, CCDC174, CCDC22, CCDC25, CCDC43, CCDC47, CCDC51, CCDC57, CCDC59, CCDC71, CCDC77, CCNL2, CCNT1, CCNT2, CCT5, CCT8, CCZ1, CCZ1B, CD2BP2, CD300A, CD7, CD8A, CDC123, CDC25A, CDC26,
CDC45, CDCA3, CDK11A, CDK11B, CDK5RAP1, CDK5RAP2, CDKL3, CDKN2D, CDS2, CENATAC, CENPQ, CEP170B, CEP41, CEP95, CFAP61, CFL1P1, CGGBP1, CHCHD1, CHCHD2, CHCHD4, CHMP1A, CHMP3, CHMP4B, CHPF, CHRNA4,
CHTF8, CIAO1, CIRBP, CIRBP-AS1, CIRSR, CKS1B, CLASP1, CLASRP, CLCN3, CLNS1A, CLPX, CLSPN, CLUH, CNOT10, CNOT2, CNOT8, CNOT9, CNST, COASY, COG3, COMMD10, COMMD3, COMMD3-BMI1, COPS4, COPS7B,
COQ6, COQ7, COX10, COX15, COX16, COX17, COX18, COX19, COX4I1, COX7A2, CPEB3, CPPED1, CPSF2, CPSF4, CRADD, CREB3L2, CREM, CRTC2, CRY2, CSAD, CSF2RA, CSNK1G1, CSTF1, CSTF2T, CSTF3,
CTR9, CTSA, CUL9, CUTC, CWC15, CWC25, CXXC1, CYB561D2, CYB5R4, CYP1A1, CYP20A1, CYP4V2, CYREN, CYRIB, DCAF17, DCAF5, DCAKD, DCLRE1B, DCP1B, DCTN5, DCTN6, DCUN1D4, DCUN1D5, DDA1, DDOST,
DDR2, DDX10, DDX11L2, DDX28, DDX42, DDX5, DEDD, DERL1, DERL2, DET1, DGAT1, DHFR, DHX33, DHX35, DHX57, DHX8, DICER1, DICER1-AS1, DIS3, DIS3L2, DLAT, DMAP1, DMXL1, DNAAF2, DNAAF4-CCPG1,
DNAAF8, DNAJA2, DNAJA3, DNAJC11, DNAJC14, DNAJC2, DNAJC25, DNAJC25-GNG10, DNAJC5, DNAJC9, DNAJC9-AS1, DNAL1, DNLZ, DOCK4, DPCD, DPH1, DPH2, DPH7, DPP8, DPP9, DRC3, DRC7, DRG1, DROSHA, DUS1L,
DUS2, DUS3L, DUT, DYNC2H1, DYNC2I1, DYNC2I2, DYNC2LI1, DYNLRB1, EBAG9, ECPAS, ECSIT, EEF1B2, EEFSEC, EFL1, EHMT1, EIF1, EIF1AD, EIF2A, EIF2AK1, EIF2B2, EIF2B3, EIF2S1, EIF3F, EIF3I, EIF3M,
EIPR1, ELMOD2, ELOC, ELP6, EMC4, EMC8, EME1, EMG1, EML6, ENKD1, ENOX2, ENTPD5, EP400P1, EPN1, ERBB2, ERCC4, ERGIC3, ERH, ERI2, ERI3, ERLEC1, ERP44, ESCO2, ESRP2, ESRRA,
EWSR1, EXD2, EXOC2, EXOC3, EXOC3-AS1, EXOC4, EXOSC4, EXTL2, EYA3, FADS3, FAM114A2, FAM120C, FAM156A, FAM161B, FAM168B, FAM185A, FAM193B, FAN1, FASTKD1, FBLN1, FBXL15, FBXL17, FBXL19, FBXL19-AS1, FBXO30,
FBXO31, FBXO36, FBXO7, FBXW11, FBXW5, FCF1, FDPS, FEM1A, FGF14-IT1, FIZ1, FKBP7, FKBPL, FLJ42351, FMC1, FOXJ3, FOXRED1, FRA10AC1, FRG1, FRS2, FRS3, FSD1L, FTSJ3, FUBP3, FYRD1, G6PC3,
G6PD, GABPA, GABPB1, GABPB1-IT1, GALNT2, GALNT4, GANAB, GAS5, GATD3, GBE1, GBF1, GCC2, GCN1, GDAP1, GEMIN2, GFM1, GFOD3P, GGPS1, GINS3, GLB1, GLRX3, GLRX5, GLT8D1, GMEB2, GMNN,
GMPR2, GNPDA2, GOLGA1, GOLGA4, GOLGB1, GORASP1, GPATCH8, GPHN, GPR107, GPR108, GPS1, GPS2, GRPEL1, GSDMD, GSK3A, GSPT1, GTF2A2, GTF2F1, GTF2H2C, GTF2H2C_2, GTPBP2, GUSB, GUSBP11, H1-2, H1-4,
H2AC11, H2AC20, H2AC21, H2AC6, H2BC11, H2BC21, H2BC4, H2BC5, H3C12, H4C2, H4C3, HADHA, HADHB, HDGF, HEATR5A, HEATR6, HEXA, HEXA-AS1, HEXD, HFM1, HIF1AN, HIGD2A, HIKESHI, HIPK1, HIPK2,
HMBOX1, HMGN4, HMGXB3, HMGXB4, HNRNPUL2, HNRNPUL2-BSCL2, HPD, HPF1, HPVC1, HROB, HSP90B1, HSPA5, HSPBP1, HSPD1, HSPE1, HSPE1-MOB4, HTRA2, HUS1, HYCC2, ICE1, IER3, IFFO1, IFNGR1, IFRD2, IFT172,
IFT20, IFT46, IFT70A, IFT70B, IGBP1, IK, IKZF2, ILK, IMMT, IMPACT, ING4, INO80, INO80B, INO80B-WBP1, INTS1, INTS10, INTS4, INTS9, INVS, IPO4, IQCK, IRGQ, ISY1, ISY1-RAB43, ITFG2,
IVNS1ABP, JUNB, KARS1, KAT6B, KAT8, KATNA1, KATNB1, KCNAB2, KCNC4, KCNN4, KCTD16, KDM4D, KDM5A, KDM8, KGD4, KHDC4, KIAA0319L, KIAA0825, KIF20A, KIF3B, KIF4A, KISS1, KLHDC10, KLHL20, KLHL28,
KMT5A, KNOP1, KRABD4, KRAS, KRIT1, KRR1, KRT10-AS1, LACTB, LAMTOR3, LAMTOR5, LARP4, LAS1L, LASP1, LBX2, LCMT1, LEMD2, LETMD1, LIN37, LIN9, LINC00115, LINC00612, LINC00652, LINS1, LMAN1, LMNTD2,
LMTK3, LNP1, LOC100130691, LOC100133315, LOC100270804, LOC100272217, LOC100287944, LOC100289361, LOC100379224, LOC100505715, LOC100506844, LOC100507250, LOC143666, LOC148413, LOC283922, LOC391322, LOC646626, LOC728730, LOC81691, LPIN3, LPXN, LRGUK, LRIF1, LRP12, LRP6,
LRPPRC, LRRC1, LRRC47, LRRC58, LRRCC1, LRRFIP2, LSM14A, LSM7, LUC7L2, LUZP6, LYNX1, LYSMD1, LYSMD4, MACROH2A1, MAD2L1BP, MAF1, MAFG, MAFG-AS1, MAGI2, MAGI2-AS3, MAIP1, MALSU1, MANBAL, MANEA, MAP1LC3B,
MAP2K5, MAP3K11, MAP3K9, MAP4K3, MAPKAP1, MARCHF5, MARS1, MASTL, MBD1, MBD5, MBTD1, MCAT, MCRS1, MCTS1, MDFIC, MDH1, MED15, MED19, MED26, MED8, MEIG1, METTL13, METTL17, METTL25, METTL3,
METTL8, METTL9, MFAP3, MFN2, MFSD11, MFSD8, MGC72080, MICOS10, MICOS10-NBL1, MIEF1, MIGA1, MINPP1, MIR1250, MIR148A, MIR22HG, MIR23B, MIR27B, MIR3175, MIR3177, MIR3652, MIR3655, MIR3656, MIR4258, MIR4664, MIR4678,
MIR4727, MIR4754, MIR636, MIR663A, MIR7-3, MIR7-3HG, MIS12, MITD1, MKKS, MLST8, MMADHC, MMUT, MOCS1, MORC2, MORN2, MOSMO, MRNIP, MRPL11, MRPL18, MRPL20, MRPL27, MRPL30, MRPL33, MRPL36, MRPL4,
MRPL43, MRPL53, MRPL58, MRPS10, MRPS15, MRPS16, MRPS18A, MRPS22, MRPS23, MRPS26, MRPS27, MRPS28, MSANTD4, MSH3, MTA1, MTCH1, MTFR1L, MTG2, MTIF2, MTMR14, MTOR, MTPN, MTR, MTRF1, MTTP,
MTX1, MTX3, MVD, MYBBP1A, MYBL1, MYG1, MYL6B, MZT1, N4BP2L2, NAA15, NAA20, NAA40, NAA50, NACA, NACC1, NACC2, NCBP1, NCBP2, NCDN, NCKAP5L, NCLN, NCOR1, NDC1, NDUFA2, NDUFA5,
NDUFAF6, NDUFAF8, NDUFB1, NDUFB3, NDUFB7, NDUFC1, NDUFS1, NDUFS6, NDUFS7, NEAT1, NEDD8, NEDD8-MDP1, NEK2, NEK9, NEURL2, NFS1, NFXL1, NGEF, NHP2, NIPAL2, NME1, NME1-NME2, NME2, NME7, NMI,
NMT1, NOA1, NOL7, NOLC1, NOP16, NPHP4, NPRL2, NR1H3, NR2C1, NR2C2, NR2F1, NSL1, NSUN5, NTPCR, NUB1, NUCB1, NUDT21, NUDT5, NUDT6, NUP107, NUP155, NUP214, NUP37, NUP42, NUP88,
NXPE3, OCIAD1, OGFOD1, OGFOD3, OGFR, OPA1, OR10S1, ORC2, ORC3, ORC4, ORMDL1, ORMDL3, OSBP, OSBPL11, OSER1, OTUB1, OTUD5, OTUD6B, OTULIN, OVCA2, OXA1L, OXLD1, P4HB, PA2G4, PACRGL,
PAGR1, PAK4, PALB2, PAM16, PAN2, PAPSS1, PARL, PARP2, PARPBP, PATZ1, PCBP1, PCBP1-AS1, PCBP2, PCCA, PCNA, PCNX3, PDAP1, PDCD5, PDCD6, PDCD7, PDCL3, PDE12, PDE8A, PDF, PDPK1,
PDPR, PDSS1, PDSS2, PDZD11, PEF1, PET117, PEX1, PEX12, PEX13, PEX14, PEX16, PEX2, PEX39, PFKM, PGAM1, PGAP3, PGD, PGGT1B, PHAX, PHB2, PHF12, PHF14, PHF5A, PHKA2, PHRF1,
PI4K2A, PI4KA, PIBF1, PIGC, PIGL, PIK3CA, PIKFYVE, PILRB, PIN4, PITPNM1, PKD1L1, PKIG, PLA2G15, PLD3, PLEKHA3, PLEKHJ1, PLGRKT, PMM2, PMPCB, PMS1, PMS2, PMS2P1, PMS2P4, PNISR, PNKP,
PNPLA4, POC1B, POC1B-GALNT4, POLD1, POLD3, POLD4, POLDIP3, POLL, POLR1A, POLR2A, POLR2B, POLR2F, POLRMT, POMP, POMT1, POP5, PPIH, PPIL2, PPIL4, PPM1B, PPP1R12B, PPP2R3C, PPP4R3A, PPRC1, PRDM16,
PRDM4, PRICKLE4, PRIM1, PRKACA, PRMT1, PRORP, PRP4K, PRPF4, PRPF40A, PRPF6, PRRT3, PSD, PSEN1, PSMA5, PSMA6, PSMB1, PSMB4, PSMB7, PSMC2, PSMC5, PSMD14, PSMD2, PSMD3, PSMD7, PSMD9,
PSME2, PSMG4, PTAR1, PTBP1, PTCD1, PTCD2, PTCD3, PTDSS2, PTGR3, PTRH2, PUS1, PUS10, PYCR3, PYM1, QARS, QSOX2, R3HCC1L, RAB11A, RAB11FIP2, RAB17, RAB1A, RAB2A, RAB30, RAB5C, RAB7A,
RAD17, RAD23A, RAD51, RAD51AP2, RAD54L, RAF1, RALA, RALBP1, RAMAC, RANBP1, RANBP9, RANGAP1, RAP2C, RARS2, RASAL2, RASGRF1, RASSF7, RBKS, RBM38, RBM48, RBM6, RBM8A, RBMX, RBMX2, RBSN,
RCC1L, RCL1, REV3L, REXO4, RFNG, RHBDD3, RHOA, RIC1, RIC8B, RIF1, RIMOC1, RMP64, RNASEH1, RNF121, RNF20, RNF31, RNGTT, RNPS1, RNU11, RNU12, RNU4ATAC, RNU6ATAC, ROMO1, RORC, RPAIN,
RPF1, RPL22, RPL23, RPL23AP53, RPL27, RPL29, RPL3, RPL31, RPL32, RPL32P3, RPL34, RPL35, RPL37, RPL4, RPL41, RPLP2, RPPH1, RPRD1B, RPS14, RPS15A, RPS19, RPS20, RPS21, RPS25, RPS26,
RPS3A, RPS4Y1, RPS5, RPS6KC1, RRAS, RRBP1, RREB1, RRP8, RRS1, RSRC1, RSRP1, RTEL1, RTEL1-TNFRSF6B, RUVBL1, RWDD1, RWDD4, S100PBP, SACK1H, SAMD10, SAMM50, SAP18, SART1, SAXO2, SBNO2, SCAF1,
SCAMP4, SCAND1, SCAND2P, SCAP, SCARNA13, SCFD1, SCLY, SCNM1, SCRN2, SCRN3, SDHAF1, SDHB, SDHD, SDR39U1, SEC11A, SEC24C, SEC61B, SEH1L, SEL1L, SELENOI, SEMA3G, SENP1, SEPTIN1, SERP1, SETD4,
SETDB1, SETDB2, SETX, SF3A2, SF3B4, SF3B6, SGSM2, SGTA, SHARPIN, SHC1, SHFL, SHPRH, SIGIRR, SIPA1, SKA1, SKIC3, SKIC8, SKIDA1, SLC11A2, SLC20A1, SLC20A2, SLC22A31, SLC25A10, SLC25A14, SLC25A17,
SLC25A38, SLC25A44, SLC25A53, SLC25A6, SLC30A7, SLC30A9, SLC34A3, SLC39A9, SLC4A1AP, SLC50A1, SLC67A1, SLF1, SLIRP, SLX4IP, SMARCD2, SMCR8, SMG5, SMG8, SMIM12, SMIM14, SMIM20, SMIM26, SMYD5, SNAP29, SNHG10,
SNIP1, SNORA21, SNORA7A, SNORD18A, SNORD43, SNORD54, SNORD61, SNORD74, SNORD75, SNORD76, SNORD77, SNRNP200, SNRPA, SNRPA1, SNRPB2, SNRPE, SNRPF, SNU13, SNX11, SNX18, SNX19, SNX29, SNX32, SOAT2, SOCS7,
SORT1, SP140L, SP2, SPATA2, SPATA33, SPCS1, SPIRE2, SPPL2B, SRCAP, SRFBP1, SRP54, SRP72, SRPRA, SRSF2, SRSF4, SRSF6, SRXN1, SSBP1, SSH1, ST3GAL6, ST7, ST7-AS1, ST7-OT4, STAG3L4, STAM2,
STAT2, STK11, STK11IP, STMP1, STOML2, STRADB, STX16, STX16-NPEPL1, STX18, SUCLG1, SUDS3, SUPT16H, SUPT4H1, SUPT5H, SUPT7L, SURF1, SURF2, SURF6, SWT1, SYF2, SYNGR4, SYNJ2BP, SYNJ2BP-COX16, SYNRG, SYS1,
SYS1-DBNDD2, SZT2, TACC3, TAF1A, TAF2, TAF3, TAF5L, TAF6L, TAF9, TAOK3, TAS1R3, TASOR2, TASP1, TATDN3, TBC1D10C, TBC1D14, TBC1D22A, TBCD, TBCEL, TBP, TBXAS1, TCEA1, TCOF1, TCP1, TCTA,
TECPR1, TENT2, TEPSIN, TERF2, TERF2IP, TEX2, TFB2M, THADA, THAP1, THAP4, THBS3, THG1L, THOC2, THUMPD3, THYN1, TIAL1, TIGD6, TIMCC, TIMM10B, TIMM17A, TIMM8B, TIMMDC1, TIPRL, TMA7, TMBIM4,
TMCO1, TMED10, TMED7, TMED7-TICAM2, TMEM101, TMEM11, TMEM120A, TMEM127, TMEM129, TMEM131, TMEM134, TMEM143, TMEM161B, TMEM167B, TMEM186, TMEM198, TMEM198B, TMEM209, TMEM234, TMEM248, TMEM25, TMEM259, TMEM33, TMEM43, TMEM79,
TMEM9B, TMPPE, TMUB2, TMX2, TMX2-CTNND1, TNFAIP1, TNFRSF10D, TNFSF9, TNRC6A, TOGARAM1, TOM1L2, TOMM22, TOMM40, TOMM7, TOMM70, TOP3A, TOPORS, TOR1A, TP53, TPD52L2, TPK1, TPRKB, TRAF3IP2-AS1, TRAK2, TRAPPC10,
TRAPPC11, TRAPPC12, TRAPPC13, TRAPPC4, TRIM23, TRIM4, TRIM44, TRIP10, TRIP12, TRIP13, TRMT1, TRMT10A, TRMT1L, TRMT2A, TSHZ1, TSHZ3, TSLIG2, TSLIG3B, TSR1, TSR2, TSTD2, TTC12, TTC14, TTC17, TTC21A,
TTC31, TTC41P, TTC9C, TTF1, TTI1, TTI2, TTLL1, TTLL12, TUG1, TULP2, TWF2, TWNK, TXN, TXNDC11, TYMP, TYW5, U2SURP, UBA6, UBE2G2, UBE2J2, UBE2Q2P1, UBE2QL1, UBE2T, UBE2W, UBE4A,
UBL5, UBR2, UCK1, UEVLD, UFD1, UGGT1, UQCC1, UQCR10, URB2, UROS, USE1, USF1, USP16, USP22, USP37, USP38, USP5, UTP18, UTP23, UTP4, VAMP4, VCF2, VCPIP1, VIPAS39, VIRMA,
VMP1, VPS13D, VPS26C, VPS28, VPS35L, VPS50, VPS54, VPS72, VPS9D1, VRK2, WARS1, WASF2, WDPCP, WDR12, WDR13, WDR25, WDR35, WDR37, WDR45B, WDR7, WDR74, WDR81, WDR83OS, WFIKKN1, WIPF2,
WNT5A, WTAP, XRCC3, YAE1, YARS1, YIF1B, YIPF5, YKT6, YME1L1, ZBTB17, ZBTB26, ZBTB34, ZBTB37, ZBTB4, ZBTB40, ZBTB43, ZBTB6, ZC3H10, ZC3H15, ZCCHC9, ZDBF2, ZDHHC15, ZDHHC4, ZDHHC7, ZFP91,
ZFP91-CNTF, ZFR, ZFYVE21, ZGPAT, ZHX1, ZHX1-C8orf76, ZKSCAN5, ZMAT5, ZMIZ2, ZNF180, ZNF202, ZNF219, ZNF225, ZNF227, ZNF23, ZNF234, ZNF263, ZNF276, ZNF277, ZNF3, ZNF302, ZNF334, ZNF337, ZNF343, ZNF384,
ZNF443, ZNF446, ZNF451, ZNF484, ZNF512B, ZNF513, ZNF524, ZNF528, ZNF567, ZNF569, ZNF570, ZNF576, ZNF586, ZNF593, ZNF596, ZNF610, ZNF616, ZNF646, ZNF668, ZNF674, ZNF740, ZNF747, ZNF76, ZNF764, ZNF767P,
ZNF770, ZNF780B, ZNF785, ZNF787, ZNF800, ZNF808, ZNF836, ZNF837, ZNF841, ZNHIT2, ZNHIT3, ZSWIM1, ZSWIM3, ZWILCH
